Organism: Saccharomyces cerevisiae S288C
Source: Gene Ontology annotations
Aspect: molecular function
Evidence codes: IEA electronic annotation

Genes annotated directly (1):
- HNT2: enables, IEA

GO term: bis(5'-adenosyl)-triphosphatase activity
Catalysis of the reaction: P(1),P(3)-bis(5'-adenosyl) triphosphate + H2O = ADP + AMP + 2 H+.
Identifier: GO:0047710
Parent terms: is a pyrophosphatase activity
